BL5202 (ROBO1)
Homo sapiens, Harmonizome dataset NURSA Protein Complexes

Set type: protein complex
Association: protein-protein complex associations by identification of protein in complex recovered using IP-MS
Measurement: protein complex by immuno-precipitation followed by mass spectrometry

Genes (13):
ACTG2, HNRNPK, HSPA6, HSPA8, METTL5, NAT10, P3H1, PTBP2, TRMT112, TUBA1C, TUBA3E, TUBB4B, TUBB6
